# lethargy

Organism: Mus musculus (genes given as human orthologs)
Source: Harmonizome dataset MPO Gene-Phenotype Associations
Set type: phenotype
Association: gene-phenotype associations from phenotyping studies of knockout mice
Measurement: association by various assays depending on phenotype

A state of disinterestedness, listlessness, and indifference, resulting in difficulty performing simple tasks or concentrating. (Human Phenotype Ontology, HP_0001254)

Genes (86):
PHOX2A BICC1 CACNA2D2 ASL VEGFA F5 MECP2 SMPD1 GRIA2 HEXB LRIG2 CTNNB1 DBT PROP1 MAP1B ATP2A2 EPCAM ATXN1L CYS1 CPE LAMB2 SCNN1G ELF3 DES PPP1R3B
GOLM1 ATP7A TP53 PCK1 DECR1 FOXP3 CACNB4 MN1 CISD2 ELOVL4 STX11 AQP1 CHD2 MCOLN1 PTGER4 NPHP3 PTGES3 NDUFS4 NFKB1 INPPL1 NT5E EPHA3 HMGB1 HDAC2 HSD17B4
PRF1 CASR GRID2 TIMP3 SMAD3 ASXL2 ATP2B2 DCR GFUS TNNI3 SLC23A1 ABCA3 SCN3A DNAJC5 LACTB2 SOCS7 SLC34A1 JAM3 MC2R ASPA MBOAT7 COL4A3 SLC6A9 SLC19A3 COL10A1
PDPN LAMA4 COL19A1 TRIM54 BTD POU2F2 AQP2 OAT RAB27A CEBPA RB1

Link: http://www.informatics.jax.org/searches/Phat.cgi?id=MP:0005202
